Transcription factor: POU3F2 (POU class 3 homeobox 2)
Species: Homo sapiens
Database: ChEA3 tissue library, cervix
Content: genes co-expressed with the factor in samples of this tissue

Co-expressed genes (300):
TKT SIX2 PTMS ENDOG GNG13 SNX12 SSTR1 METTL13 EIF3B G6PD PITX2 MYDGF ZIC2 DPY19L2P5 DAP AKR1C3 YBX1 NONO TBX15 RP11-666O2.4 LHX9 KCNK1 FOXO4 CDKN2C NT5DC2
RP1-85D24.1 PLA2G4A GOLPH3 NDUFS6 SRM CCDC34 KIAA2013 TMEM109 UBL4A EIF2AK1 PANX2 HNRNPUL2-BSCL2 FN3KRP FLOT2 UBQLN4 SAC3D1 RPL8 NELFB NKX3-2 PPME1 RPA1 ERI3 BASP1 TOB1 GALR2
MSLNL POLD2 CTD-2550O8.5 PRPF19 ELK1 ADGRF5P1 VEGFB KLHDC3 PMF1 HOXC10 BST2 CDIP1 MZT2B GPI AC068134.10 PKM WBP1LP2 ALDOA PGRMC2 DNAAF5 LRRC61 WIPI2 ZNRF2P1 PRPS1 HSPBP1
MRPL37 EMP3 U2AF2 RPL29 ASF1B CTDNEP1 TATDN2 TMEM9 IMPA2 ECHS1 FEN1 SH2D4A FARSA SLC1A1 KMT5AP1 COL4A4 NQO1 DOHH RP5-1142J19.2 TMED9 KLHL1 PRDX2 PFN1 SF3A1 NFKBIL1
ATG9A SSNA1 RP11-545J16.1 PLP2 PLOD1 BCL7B HNRNPAB DDX54 FGFBP3 RAP2CP1 EMD FOXM1 DNAJC11 RP11-22B23.2 ENOX1 TBC1D3C TYMS PSMC3 UBL7 RPS3 CTRL LY6K THAP11 SLC38A5 SCAMP3
RNF5 REXO4 RNF220 TUSC1 SCARA3 CMBL RP1-13D10.2 EMC7 RNF187 TCF3 B4GALT2 TLCD3A CTD-2228K2.1 SLCO1B1 SLC27A3 ENO1 ZWINT TSKU PPP1R14B TMEM97 RP1-300I2.2 SPMIP3 PRDX5 ZNF865 ZNF428
MAP7 RPL23AP42 POMGNT2 KLHL13 LHX2 CDA ADGRE5 TSPAN3 UBAP2L FKBP2 UBQLN4P1 NBPF4 AC007325.4 RP11-242D8.3 LAS1L ABCD1 CDIPT KCNE5 GAL PDE2A FAM50B NOC2L STBD1 RTL8A MKRN2
TBC1D13 RP11-434D2.10 JAGN1 RNF40 PSMD3 SNRNP70 SRRT CDKN2A RTL6 COPS7A TMED1 TMED3 PEMT BORCS6 ASB13 PAGR1 ZNF784 FTH1 RTL8C FSCN1 RP11-242D8.2 SAMD1 PRSS21 LDOC1 INO80E
LINGO2 NSDHL RP11-20I23.1 SSRP1 UBTF MANEAL ALDH3A1 ZNF384 AC112497.1 NUDT1 ARHGAP17 UBQLN2 PIERCE1 MAZ SETD1A UCK2 COX5A COLGALT1 PRKCSH RP11-415I12.2 AC091180.1 BMP6 MEN1 PPP5C CATSPER3
RPL14 C1orf53 THRA C1QTNF3 ASPHD1 SOX12 COL4A3 RP11-274B21.4 RP11-540B6.2 CSTF2 SUV39H1 URM1 CH507-42P11.2 PRSS3P4 PTDSS1 SMIM10 TAF6 WBP11 RP11-603B24.2 RP11-1267H10.2 OTUD5 TXNDC11 ATP5MF-PTCD1 ENTR1 NOB1
CTD-2318O12.1 ZNF653 CCDC102A CRIP1 TSPAN12 EIF5A CCDC86 PEBP1 VKORC1 ALG1 SLC25A6 SLC35C1 EVPLL TSR2 NOL3 C1QL1 TAB1 RP11-187C18.3 AIFM2 RPS28 EMC10 PDF CDR2L CIZ1 IGFL1P1
PXMP2 RP11-19N8.2 RPL36A SURF2 HDGF CDKN1B ZNF768 SDF4 PIERCE2 AKR1C2 AC012314.1 AC012314.2 AC012314.3 AC012314.4 AC012314.5 AC012314.6 ARMC6 SQSTM1 ZNF580 RNF208 RP11-927P21.4 CCDC124 EPHX1 LMO1 AC005077.14
